NONHSAG035143
Homo sapiens, miEAA, NPInter precursor

microRNAs (5):
hsa-mir-107, hsa-mir-122, hsa-mir-150, hsa-mir-206, hsa-mir-98
